HEMGN (Homo sapiens): relations recorded in curated interaction databases

HEMGN interacts with ASXL2 (BioGRID) [PMID 24740910]; AURKA (IntAct/BioGRID) [PMID 24412244]; AXIN2 (IntAct/BioGRID) [PMID 24412244]; BCL10 (IntAct/BioGRID) [PMID 24412244]; BUB1 (IntAct/BioGRID) [PMID 24412244]; CBX5 (IntAct) [PMID 19498464]; CDH1 (IntAct/BioGRID) [PMID 24412244]; COPS4 (BioGRID) [PMID 24740910]; CTBP1 (IntAct/BioGRID) [PMID 21988832, 24740910]; CTBP2 (BioGRID) [PMID 32296183]; DCAF15 (BioGRID) [PMID 31452512]; DCC (IntAct/BioGRID) [PMID 24412244]; DLC1 (IntAct/BioGRID) [PMID 24412244]; EGFR (IntAct/BioGRID) [PMID 24412244]; ENO1 (BioGRID) [PMID 24740910]; EP300 (BioGRID) [PMID 24740910]; FBL (IntAct/BioGRID) [PMID 22712502, 24740910]; FBXW7 (IntAct/BioGRID) [PMID 24412244]; FLCN (IntAct/BioGRID) [PMID 24412244]; GATA1 (BioGRID) [PMID 24740910]; H2AC6 (BioGRID) [PMID 24740910]; HMG20A (BioGRID) [PMID 24740910]; HMGA1 (BioGRID) [PMID 24740910]; HNRNPA3 (IntAct) [PMID 22712502]; HSPA1A (IntAct/BioGRID) [PMID 22712502, 24740910].
HEMGN interacts with HSPA1B (IntAct/BioGRID) [PMID 22712502, 24740910]; HSPA7 (BioGRID) [PMID 24740910]; HSPA8 (BioGRID) [PMID 24740910]; KAT6A (BioGRID) [PMID 24740910]; KRAS (IntAct/BioGRID) [PMID 24412244]; MCC (IntAct/BioGRID) [PMID 24412244]; MCM3 (IntAct) [PMID 22712502]; MED17 (BioGRID) [PMID 24740910]; MLH3 (IntAct/BioGRID) [PMID 24412244]; MNDA (IntAct) [PMID 22712502]; NPM1 (IntAct/BioGRID) [PMID 22712502, 24740910]; NRAS (IntAct/BioGRID) [PMID 24412244]; ODC1 (IntAct/BioGRID) [PMID 24412244]; PTPRJ (IntAct/BioGRID) [PMID 24412244]; RARA (BioGRID) [PMID 24740910]; RNF31 (BioGRID) [PMID 27545878]; SMAD4 (IntAct/BioGRID) [PMID 24412244]; SP100 (IntAct/BioGRID) [PMID 22712502, 24740910]; SRC (IntAct/BioGRID) [PMID 24412244]; THAP11 (BioGRID) [PMID 24740910]; TLR2 (IntAct/BioGRID) [PMID 24412244]; TRAF3 (BioGRID) [PMID 32296183]; UBA1 (IntAct) [PMID 22712502]; UBTF (IntAct) [PMID 22712502]; WHRN (BioGRID) [PMID 32296183].
HEMGN interacts with ZBTB1 (BioGRID) [PMID 24740910]; ZNF20 (IntAct) [PMID 22712502]; ZNF25 (IntAct) [PMID 22712502].